Organism: Homo sapiens
Source: ChEA3 tissue library, circulatory
Content: genes co-expressed with the factor in samples of this tissue

Co-expressed genes (300):
CFAP74, C2orf92, TRIM52, GNRHR2, ZNF793, AC009060.1, TSPAN10, SGK3, GPR82, MRPS17P1, SCIMP, RILPL2, AC008914.1, SLC9A4, SLFN12L, ZNF675, RNF125, RP11-153I24.5, MYCBPAP, OR7D2, PLEKHD1, SPN, RP1-76C18.1, TMEM213, ZNF483,
ZNF774, SNX29P2, SPIB, SLC27A5, FAM221A, TCF23, RP11-551L14.4, AP4S1, MTO1, IYD, CCL22, SIDT1, RASEF, C4orf36, CCDC200, SPRYD4, HERC2P8, ZNF383, GABPB2, ATCAY, ACBD7, EPC1, HERC2P5, TRIM73, PRRG4,
C12orf76, ANKUB1, PAG1, NECTIN4-AS1, C5AR2, PRSS27, ZNF430, SLC14A2, ARHGAP15, SPINK9, AUTS2, GCSAML, ETF1P2, C6orf163, ZNF283, SLC71A3P, CTD-2206N4.4, C3orf62, FAM227A, ZNF33A, MGAT4C, RP11-33B1.1, SIGLEC8, TUT4, C8orf34,
MYO1F, NRDE2, AC004813.1, ZNF519, KIF6, SAG, YAF2, CTD-2554C21.2, PRDM7, SFMBT2, FAM153B, ZNF506, HCAR1, NPIPB4, REL, GALR1, RP11-347C12.1, ENPP6, GREB1, MLANA, LAIR1, MED9, KMT2E, SLC28A2, ANKRD12,
HAMP, ZNF431, CCNL1, HINFP, ACSBG1, SACK1F, RP11-1110J8.1, AC109486.1, AC073333.1, RP11-153M7.3, SRGAP3, CDKL5, PTPN2, GFI1B, PPP2R5C, CCDC7, NWD1, SYTL1, LILRB4, ZNF556, KIN, ZNF141, C2CD3, IL12RB1, BBIP1,
PNRC1, FCAR, RALGAPA1, WHAMMP3, ZNF708, ZFP82, CATSPER2, ZNF43, GRAMD4P3, CLEC2D, ENOSF1, INO80D, PCDHA4, MED28, ARAP2, ADGRE2, CEP83, ZNF347, SYCP3, ZNF571, PGM5P2, OLA1P3, ZNF585A, MPP7, SPMIP5,
RPS6KA5, GLB1L3, RP11-44F14.1, ZNF382, CSPP1, OAZ3, STMND1, ZNF791, CFAP92, PCBD2, CAPS, KCNJ5, MAGI2, HLA-L, TMEM236, CTD-2026D20.3, RPS20P22, CCNT2, MCF2L2, PLA2G2C, PTBP2, BARX2, CCDC66, PLXNC1, ZKSCAN3,
ADGRG2, AOAH, ANXA13, GLCCI1, FPR1, CYP27C1, DMAC2L, FCGR2A, ERO1B, SPATA6L, ERN2, SMIM8, AGO3, ACAP1, DENND1B, RORA, ZNF546, TC2N, CCDC30, A2ML1, SEC14L5, PDE6A, CRLF3, LCOR, FAM47E,
AL596220.1, LAX1, TSC22D2, PPP5D1P, MS4A7, SLA, KLRD1, ATF7IP2, RCSD1, CYB5R5, TRMT10B, HLA-DQA1, EYS, POTEH, GNAL, NCKAP1L, PPP2R2B, RP11-453N18.1, OPRM1, RASSF5, SETD2, RP11-455G16.1, KIAA2012, TMC2, HYCC2,
ZNF611, MTRFR, ZNF37BP, PTGR2, TBC1D15, NIBAN3, RP11-507M3.1, MUC20, RERG, ZNF345, CYTH4, GOLGA2P5, DELEC1, OR7E94P, PLG, GPATCH2L, PATL2, ADGRF1, SCAPER, ZFP14, CNOT4, HTN1, RHD, C15orf40, DAPK2,
PRDM14, CREBRF, CFAP221, KIR3DX1, ZBTB10, CD6, SLC35E3, USP49, EFCAB5, AC004076.7, BCLAF3, ABHD13, ZNF814, VAV1, DISP2, NKAPP1, BRD10, RBM39, SPP2, ITK, ZNF800, ANKH, C2orf81, ZNF875, SPIRE2,
RP11-538P18.1, CHRNA7, RSBN1, ASH1L, OPRD1, CTC-209L16.1, RP11-548H18.2, ARID4A, RP11-226E21.4, RGS22, QTMAN, RGMA, RP5-1000K24.2, PLBD1, ACOXL, DDX50P1, EVI2A, TM2D3, CCDC125, SYNE2, ZNF555, BRAF, CTC-281F24.3, NBPF9, RSBN1L

Transcription factor: ZNF554 (zinc finger protein 554)
